DL-Glutamic acid
Homo sapiens, DSigDB

Evidence: Therapeutic Target Database

Inhibitor (11):
GRIN1 GRIN2A GRM2 GRIN2B GRM5 ADORA3 GRIA1 GRM4 GRM1 GRIK1 GRM8
